Phenotype: larval ventral midline glial cell
Species: Drosophila melanogaster
Database: FlyBase phenotype annotations (phenotypic class, or the anatomical structure affected)
Description: Larval midline glial cell located ventral to the commissures (Wheeler et al., 2006). It wraps one or both of the anterior and posterior commissures with its processes (Wheeler et al., 2006). There is usually one of these cells per neuromere (Wheeler et al., 2006).
Identifier: FBbt:00001317
Synonyms: midline ventral glial cell
Parent terms: is a midline glial cell; is a larval VNC ensheathing glial cell

Genes whose perturbation gives this phenotype (3):
- jing (jing): jing<3> PMID:15511644; jing<01094> PMID:15511644
- spi (spitz): spi<1> PMID:15511644
- S (Star): S<IIN> PMID:15511644
